# StemCell_Riggi08_129genes

Organism: Homo sapiens
Source: GeneSigDB
Tissue: Stem Cell
Study organism: Human
Platform: affy_U133Plus2
Source paper: PMID 18381423, SuppTable1b1

Table 1b. hMSCs DBDM Induced genes

Genes (106):
- CLN8 (CLN8 transmembrane ER and ERGIC protein)
- CH25H (cholesterol 25-hydroxylase)
- ELL2 (elongation factor for RNA polymerase II 2)
- TPD52 (tumor protein D52)
- AC011978.1
- RNF144B (ring finger protein 144B)
- CXCL1 (C-X-C motif chemokine ligand 1)
- GPRC5A (G protein-coupled receptor class C group 5 member A)
- PIGO (phosphatidylinositol glycan anchor biosynthesis class O)
- CXCL8 (C-X-C motif chemokine ligand 8)
- C21orf91 (chromosome 21 open reading frame 91)
- LYN (LYN proto-oncogene, Src family tyrosine kinase)
- STEEP1 (STING1 ER exit protein 1)
- INSR (insulin receptor)
- ATG13 (autophagy related 13)
- RBM42 (RNA binding motif protein 42)
- RP5-857K21.6
- SLC7A11 (solute carrier family 7 member 11)
- KLHL24 (kelch like family member 24)
- PTP4A1 (protein tyrosine phosphatase 4A1)
- BEX5 (brain expressed X-linked 5)
- CNN1 (calponin 1)
- SDCCAG8 (SHH signaling and ciliogenesis regulator SDCCAG8)
- MMP3 (matrix metallopeptidase 3)
- CLCN4 (Cl-/H+ antiporter 4)
- CCDC183 (coiled-coil domain containing 183)
- COL12A1 (collagen type XII alpha 1 chain)
- AL589743.1
- JMY (junction mediating and regulatory protein, p53 cofactor)
- TGFBR1 (transforming growth factor beta receptor 1)
- AC027612.6
- FBXL20 (F-box and leucine rich repeat protein 20)
- ATOH8 (atonal bHLH transcription factor 8)
- ANKRD6 (ankyrin repeat domain 6)
- EBP (EBP cholestenol delta-isomerase)
- PLEKHA2 (pleckstrin homology domain containing A2)
- SLC40A1 (solute carrier family 40 member 1)
- PLCB4 (phospholipase C beta 4)
- KLF5 (KLF transcription factor 5)
- TPRA1 (transmembrane protein adipocyte associated 1)
- DACT1 (dishevelled binding antagonist of beta catenin 1)
- PMCH (pro-melanin concentrating hormone)
- TGM2 (transglutaminase 2)
- RASSF8 (Ras association domain family member 8)
- RUNX1 (RUNX family transcription factor 1)
- CCN4 (cellular communication network factor 4)
- RGPD8 (RANBP2 like and GRIP domain containing 8)
- IL7R (interleukin 7 receptor)
- EPPK1 (epiplakin 1)
- CXCL6 (C-X-C motif chemokine ligand 6)
- PPP2R1B (protein phosphatase 2 scaffold subunit Abeta)
- CD55 (CD55 molecule (Cromer blood group))
- LNPEP (leucyl and cystinyl aminopeptidase)
- WFDC1 (WAP four-disulfide core domain 1)
- SFRP4 (secreted frizzled related protein 4)
- AC017002.1
- IGF2 (insulin like growth factor 2)
- THAP6 (THAP domain containing 6)
- AC011242.6
- CCDC148 (coiled-coil domain containing 148)
- RSPO3 (R-spondin 3)
- TCEA3 (transcription elongation factor A3)
- ANTXR1 (ANTXR cell adhesion molecule 1)
- IFI44L (interferon induced protein 44 like)
- ALDH1L2 (aldehyde dehydrogenase 1 family member L2)
- RIPK3 (receptor interacting serine/threonine kinase 3)
- RP4-761I2.2
- TGFB2 (transforming growth factor beta 2)
- ATF3 (activating transcription factor 3)
- SNX4 (sorting nexin 4)
- MAFB (MAF bZIP transcription factor B)
- HFE (homeostatic iron regulator)
- HIPK3 (homeodomain interacting protein kinase 3)
- CXCL5 (C-X-C motif chemokine ligand 5)
- CCND2 (cyclin D2)
- ARFGEF2 (ARF guanine nucleotide exchange factor 2)
- LPP (LIM domain containing preferred translocation partner in lipoma)
- RP3-523C21.1
- KRT7 (keratin 7)
- SLC30A1 (solute carrier family 30 member 1)
- AC132872.1
- TAFA5 (TAFA chemokine like family member 5)
- FBXO32 (F-box protein 32)
- RRAD (RRAD, Ras related glycolysis inhibitor and calcium channel regulator)
- DOK1 (docking protein 1)
- LMCD1 (LIM and cysteine rich domains 1)
- SLC16A6 (solute carrier family 16 member 6)
- AGFG1 (ArfGAP with FG repeats 1)
- CDK14 (cyclin dependent kinase 14)
- PDP2 (pyruvate dehydrogenase phosphatase catalytic subunit 2)
- NRXN3 (neurexin 3)
- PDXK (pyridoxal kinase)
- SOX4 (SRY-box transcription factor 4)
- EIF2AK4 (eukaryotic translation initiation factor 2 alpha kinase 4)
- RRAGD (Ras related GTP binding D)
- CYFIP2 (cytoplasmic FMR1 interacting protein 2)
- NRG1 (neuregulin 1)
- CSF2RB (colony stimulating factor 2 receptor subunit beta)
- SDE2 (spliceosome associated SDE2)
- KCNE4 (potassium voltage-gated channel subfamily E regulatory subunit 4)
- SOD2 (superoxide dismutase 2)
- NMT2 (N-myristoyltransferase 2)
- COL4A1 (collagen type IV alpha 1 chain)
- FMOD (fibromodulin)
- CR392039.1
- GNL3L (G protein nucleolar 3 like)
